regulation of growth plate cartilage chondrocyte proliferation
Mus musculus, Gene Ontology annotations

Any process that modulates the rate, frequency, or extent of the multiplication or reproduction of chondrocytes in a growing endochondral bone, resulting in the expansion of a cell population.

Identifier: GO:0003420
Parent terms: is a regulation of cell population proliferation
Regulates: regulates growth plate cartilage chondrocyte proliferation
Child terms with annotated genes: positive regulation of growth plate cartilage chondrocyte proliferation (1); negative regulation of growth plate cartilage chondrocyte proliferation (1)
Aspect: biological process
Evidence codes: IMP mutant phenotype

Genes annotated directly (1):
- Carm1 (coactivator-associated arginine methyltransferase 1): acts upstream of or within, IMP (regulates growth plate cartilage chondrocyte proliferation) PMID:19725955

Further genes annotated to more specific terms (2):
Dspp, Por
